Organism: Homo sapiens
Source: DSigDB
Evidence: text mining of abstracts

Genes named with it (16):
- BOC (BOC cell adhesion associated, oncogene regulated): PMID 24650691, 24796757, 23524130, 23064222, 24032626, 24691835
- CYGB (cytoglobin): PMID 23137766, 22515132, 22515133, 23251772, 23817323, 23293300
- TRAPPC9 (trafficking protein particle complex subunit 9): PMID 21449784, 21723840, 23924660, 24984340, 22212569, 23081753
- ABO (ABO, alpha 1-3-N-acetylgalactosaminyltransferase and alpha 1-3-galactosyltransferase): PMID 23925819, 22169996, 23383319, 24652513, 24002874
- PPP2R3B (protein phosphatase 2 regulatory subunit B''beta): PMID 24041347, 23183529, 23621902, 20692693, 23081753
- ALB (albumin): PMID 24987822, 24704719, 24704719, 23669289, 23669289, 24884400
- POLD3 (DNA polymerase delta 3, accessory subunit): PMID 24597691, 22195237, 22403588, 23448131, 24222938, 23154254
- HBB (hemoglobin subunit beta): PMID 23924660, 24689096, 22908172, 23813604, 23386076, 23867320
- IFNA17 (interferon alpha 17): PMID 22156853, 22222799, 22303600, 23330266, 22400430, 22708298
- HLP (hyperkeratosis lenticularis perstans): PMID 23884060, 23925819, 24091114, 22076489, 24127648, 23529734
- IFNA1 (interferon alpha 1): PMID 24636306, 21250869, 21742299, 23239274, 23876458, 22169996
- ACIN1 (apoptotic chromatin condensation inducer 1): PMID 20004570, 20149666, 21828346, 22975763, 20308381, 21473061
- F9 (coagulation factor IX): PMID 24079600, 20149655, 23188750, 22076489, 22278112, 22296568
- PPIA (peptidylprolyl isomerase A): PMID 22403588, 22169996, 23453230, 22485076, 24266912, 22420497
- IFNL3 (interferon lambda 3): PMID 24041347, 22303600, 22695478, 23461439, 22212570, 22212570
- CDT1 (chromatin licensing and DNA replication factor 1): PMID 24127648, 22331658, 22515133, 24817413, 23461440, 23817323

Compound: Boceprevir
